Organism: Canis lupus familiaris
Source: Gene Ontology annotations
Aspect: biological process
Evidence codes: IEA electronic annotation

Genes annotated directly (1):
- DPY19L1 (dpy-19 like C-mannosyltransferase 1): involved in, IEA

GO term: protein C-linked glycosylation
A protein glycosylation process in which a carbohydrate or carbohydrate derivative unit is added to a protein via a C atom.
Identifier: GO:0018103
Synonyms: protein amino acid C-linked glycosylation
Parent terms: is a glycoprotein biosynthetic process
